transition metal ion transport (GO:0000041)
Saccharomyces cerevisiae, YeastEnrichr library GO Biological Process 2018

Set type: genes annotated to a Gene Ontology biological process

Genes (29):
ATX1 BPT1 CCC1 COT1 COX17 FET3 FET4 FET5 FRE1 FRE2 FRE3 FRE4 FRE5 FRE6 FRE7 GMC1 HIP1 MSC2 PCA1 PHO84 PMR1 SCO1 SCO2 SMF1 SMF2
SMF3 YKE4 ZRG17 ZRT3
